Organism: Homo sapiens
Source: miEAA, miRPathDB GO Molecular function mature

microRNAs (26):
- hsa-miR-125a-5p
- hsa-miR-125b-5p
- hsa-miR-126-3p
- hsa-miR-133b
- hsa-miR-138-5p
- hsa-miR-143-3p
- hsa-miR-145-5p
- hsa-miR-146a-5p
- hsa-miR-199a-5p
- hsa-miR-200a-3p
- hsa-miR-200b-3p
- hsa-miR-200c-3p
- hsa-miR-208b-3p
- hsa-miR-21-5p
- hsa-miR-214-3p
- hsa-miR-22-3p
- hsa-miR-23a-3p
- hsa-miR-29a-3p
- hsa-miR-323a-3p
- hsa-miR-34a-5p
- hsa-miR-3617-5p
- hsa-miR-429
- hsa-miR-451a
- hsa-miR-625-3p
- hsa-miR-641
- hsa-miR-92a-2-5p

microRNA set: cysteine-type endopeptidase activity
